Organism: Rattus norvegicus
Source: miEAA, GO Annotations indirect mature

microRNAs (5):
- rno-miR-21-5p
- rno-miR-27a-3p
- rno-miR-27b-3p
- rno-miR-29a-3p
- rno-miR-503-5p

microRNA set: positive regulation of transcription from RNA polymerase II promoter involved in cellular response to chemical stimulus (GO:1901522)
